RALB (Homo sapiens): relations recorded in curated interaction databases

RALB interacts with AGR2 (BioGRID) [PMID 30575818]; ALDH18A1 (IntAct/BioGRID) [PMID 28514442, 33961781]; ANKRD13A (IntAct/BioGRID) [PMID 28514442, 33961781]; ARMC1 (BioGRID) [PMID 35831314]; ATG12 (IntAct) [PMID 21241894]; ATG14 (BioGRID) [PMID 21241894]; ATG5 (IntAct) [PMID 21241894]; ATP6V1A (IntAct) [PMID 21674799]; ATP6V1B1 (BioGRID) [PMID 21674799]; BECN1 (IntAct) [PMID 21241894]; BTBD1 (BioGRID) [PMID 33961781]; CALM1 (BioGRID/HPRD) [PMID 12034722]; CALM2 (IntAct/BioGRID/HPRD) [PMID 12034722]; CALM3 (BioGRID/HPRD) [PMID 12034722]; CENPM (BioGRID) [PMID 33961781]; CFTR (IntAct) [PMID 36012204]; COX4I1 (IntAct/BioGRID) [PMID 31980649]; CSK (IntAct/BioGRID) [PMID 31980649]; CYC1 (IntAct/BioGRID) [PMID 31980649]; DBT (IntAct/BioGRID) [PMID 28514442, 33961781]; DNAJC17 (BioGRID) [PMID 35831314]; EFTUD2 (BioGRID) [PMID 28515276]; EI24 (IntAct/BioGRID) [PMID 27173435]; EMC1 (BioGRID) [PMID 27342126]; EMC2 (IntAct/BioGRID) [PMID 31980649].
RALB interacts with EXOC1 (IntAct/BioGRID) [PMID 27173435]; EXOC2 (IntAct/BioGRID) [PMID 14525976, 21241894, 24056301, 27173435]; EXOC3 (IntAct/BioGRID) [PMID 27173435]; EXOC4 (IntAct/BioGRID) [PMID 27173435]; EXOC8 (IntAct/BioGRID) [PMID 14525976, 21241894, 24056301, 26387716, 27173435, 28514442 and 1 more]; GCN1 (IntAct/BioGRID) [PMID 31980649]; HADHB (IntAct/BioGRID) [PMID 31980649]; HAUS1 (IntAct/BioGRID) [PMID 27173435]; HAUS4 (IntAct/BioGRID) [PMID 27173435]; HDAC6 (BioGRID) [PMID 35676659]; HRAS (BioGRID) [PMID 30639242]; INCA1 (IntAct/BioGRID) [PMID 32296183]; IPO8 (IntAct/BioGRID) [PMID 31980649]; KPNB1 (IntAct/BioGRID) [PMID 31980649]; LAMTOR3 (BioGRID) [PMID 22939629]; MAGEA3 (BioGRID) [PMID 33961781]; MAPK1 (BioGRID) [PMID 33961781]; MAPK14 (IntAct/BioGRID) [PMID 28514442, 33961781]; MARCKSL1 (BioGRID) [PMID 22939629]; MCU (IntAct/BioGRID) [PMID 31980649]; MGST1 (IntAct/BioGRID) [PMID 31980649]; MMGT1 (BioGRID) [PMID 27342126]; MMUT (BioGRID) [PMID 35831314]; MT-CO2 (IntAct/BioGRID) [PMID 31980649]; NONO (BioGRID) [PMID 22939629].
RALB interacts with OCIAD1 (IntAct/BioGRID) [PMID 27173435]; PAM (IntAct/BioGRID) [PMID 28514442, 33961781]; PHB1 (IntAct/BioGRID) [PMID 31980649]; PHB2 (IntAct/BioGRID) [PMID 31980649]; PLCD1 (HPRD) [PMID 15817490]; PTEN (BioGRID) [PMID 30631154]; PYCARD (IntAct/BioGRID) [PMID 22286270]; RALA (IntAct) [PMID 21241894]; RALBP1 (BIND/IntAct/BioGRID/HPRD) [PMID 7673236, 9422736, 10393179, 14525976, 16189514, 21241894 and 1 more]; RANBP2 (IntAct/BioGRID) [PMID 31980649]; RAP1GDS1 (IntAct/BioGRID) [PMID 31980649]; REPS1 (HPRD) [PMID 9422736]; REPS2 (HPRD) [PMID 9422736]; RGL4 (BioGRID/HPRD) [PMID 12874025]; SLC25A1 (IntAct/BioGRID) [PMID 31980649]; SLC25A3 (IntAct/BioGRID) [PMID 31980649]; SLC25A5 (IntAct/BioGRID) [PMID 31980649]; SSUH2 (BioGRID) [PMID 33961781]; TBK1 (BioGRID) [PMID 37506885]; TGIF2LY (IntAct/BioGRID) [PMID 28514442, 33961781]; TNPO1 (IntAct/BioGRID) [PMID 31980649]; TPP2 (IntAct/BioGRID) [PMID 28514442, 33961781]; TRIM25 (BioGRID) [PMID 29117863]; TRIM67 (BioGRID) [PMID 36215168]; TULP3 (IntAct/BioGRID) [PMID 27173435].
RALB interacts with ULK1 (BioGRID) [PMID 21241894]; UQCR10 (IntAct/BioGRID) [PMID 31980649]; USP33 (BioGRID) [PMID 24056301]; UVRAG (BioGRID) [PMID 21241894]; XPO1 (IntAct/BioGRID) [PMID 31980649]; XPO5 (IntAct/BioGRID) [PMID 28514442, 33961781]; ZDHHC23 (BioGRID) [PMID 33961781].